Organism: Rattus norvegicus
Source: Alliance of Genome Resources disease annotations
Evidence codes: IEA electronic annotation

Associated genes (1):
- Trmu (tRNA mitochondrial 2-thiouridylase): implicated via orthology, IEA based on TRMU (Hsa)

Disease: aminoglycoside-induced deafness
A drug-induced hearing loss characterized by hearing loss induced by therapeutic doses of aminoglycoside antibiotics that has material basis in mutation in the mitochondrial genes MTRNR1 or MTCO1 in combination with homozygous mutation in TRMU on chromosome 22q13.31.
Identifier: DOID:0111734
Synonyms: streptomycin-induced deafness; streptomycin ototoxicity
Parent terms: is a drug-induced hearing loss; is a sensorineural hearing loss
